PMC9528698-NIHMS1835045-supplement-Supp Table 45 5.xlsx-TTN control-Gene TTN
Homo sapiens, Enrichr library Rummagene kinases

Study: PMC9528698
Set type: gene sets mined from supplementary tables of open-access papers
Resource: https://rummagene.com/

Genes (43):
KCNMA1, INSR, NPPB, PDE3A, CPM, ST8SIA5, P2RY12, ELMO1, GLIS3, PTPRG, MAN1A1, OGFRL1, WASHC2C, ANKRD16, WASHC2A, GALNT2, CCNG2, ACTA1, ZBTB16, CCND3, PPARGC1A, GRB10, CHPT1, USF2, ALOX15B,
A2M, TXNIP, RYR2, PDK4, RPS6KA2, CSGALNACT1, DOCK5, HHAT, FKBP5, IGSF21, PDGFB, NHSL1, FMN1, MPP7, PKP2, BACH2, SORT1, ZNF385B
